Phenotype: Decreased circulating complement C3 concentration
Species: Homo sapiens
Database: Human Phenotype Ontology gene annotations
Description: Concentration of the complement component C3 in the blood circulation below the lower limit of normal.
Identifier: HP:0005421
Synonyms: Decreased serum C3; Decreased serum complement C3; Decreased serum complement C3 level
Parent terms: is a Reduced circulating complement concentration

Genes with this phenotype in their diseases (45):
- PXK (PX domain containing serine/threonine kinase like): Systemic lupus erythematosus (ORPHA:536, frequent)
- DGKE (diacylglycerol kinase epsilon): Immunoglobulin-mediated membranoproliferative glomerulonephritis (ORPHA:329903, frequent)
- DNASE1L3 (deoxyribonuclease 1L3): autosomal systemic lupus erythematosus type 16 (OMIM:614420, 17/17)
- CTLA4 (cytotoxic T-lymphocyte associated protein 4): Systemic lupus erythematosus (ORPHA:536, frequent)
- KIAA0319L (KIAA0319 like): Systemic lupus erythematosus (ORPHA:536, frequent)
- C4B (complement C4B (Chido/Rodgers blood group)): Systemic lupus erythematosus (ORPHA:536, frequent)
- CFH (complement factor H): hemolytic uremic syndrome, atypical, susceptibility to, 1 (OMIM:235400)
- SPP1 (secreted phosphoprotein 1): Pediatric systemic lupus erythematosus (ORPHA:93552, very frequent); Systemic lupus erythematosus (ORPHA:536, frequent)
- ETS1 (ETS proto-oncogene 1, transcription factor): Systemic lupus erythematosus (ORPHA:536, frequent)
- ITGAM (integrin subunit alpha M): Systemic lupus erythematosus (ORPHA:536, frequent)
- IRF5 (interferon regulatory factor 5): Systemic lupus erythematosus (ORPHA:536, frequent)
- IRAK1 (interleukin 1 receptor associated kinase 1): Pediatric systemic lupus erythematosus (ORPHA:93552, very frequent); Systemic lupus erythematosus (ORPHA:536, frequent)
- CR2 (complement C3d receptor 2): Systemic lupus erythematosus (ORPHA:536, frequent)
- PACS1 (phosphofurin acidic cluster sorting protein 1): Schuurs-Hoeijmakers syndrome (ORPHA:329224, occasional)
- CFHR3 (complement factor H related 3): hemolytic uremic syndrome, atypical, susceptibility to, 1 (OMIM:235400)
- DNASE1 (deoxyribonuclease 1): Systemic lupus erythematosus (ORPHA:536, frequent)
- BANK1 (B cell scaffold protein with ankyrin repeats 1): Systemic lupus erythematosus (ORPHA:536, frequent)
- PDCD1 (programmed cell death 1): Systemic lupus erythematosus (ORPHA:536, frequent)
- FCGR3B (Fc gamma receptor IIIb): Systemic lupus erythematosus (ORPHA:536, frequent)
- THBD (thrombomodulin): atypical hemolytic-uremic syndrome with thrombomodulin anomaly (OMIM:612926, 3/7)
- FCGR2B (Fc gamma receptor IIb): Systemic lupus erythematosus (ORPHA:536, frequent)
- PTPN22 (protein tyrosine phosphatase non-receptor type 22): Systemic lupus erythematosus (ORPHA:536, frequent)
- TLR7 (toll like receptor 7): systemic lupus erythematosus 17 (OMIM:301080, 2/3); Systemic lupus erythematosus (ORPHA:536, frequent)
- C4A (complement C4A (Chido/Rodgers blood group)): Systemic lupus erythematosus (ORPHA:536, frequent)
- CFI (complement factor I): complement factor I deficiency (OMIM:610984, 2/3); atypical hemolytic-uremic syndrome with I factor anomaly (OMIM:612923, 2/3)
- TNFAIP3 (TNF alpha induced protein 3): Systemic lupus erythematosus (ORPHA:536, frequent)
- MECP2 (methyl-CpG binding protein 2): Systemic lupus erythematosus (ORPHA:536, frequent)
- SAT1 (spermidine/spermine N1-acetyltransferase 1): Pediatric systemic lupus erythematosus (ORPHA:93552, very frequent)
- TNIP1 (TNFAIP3 interacting protein 1): Systemic lupus erythematosus (ORPHA:536, frequent)
- CD46 (CD46 molecule): atypical hemolytic-uremic syndrome with MCP/CD46 anomaly (OMIM:612922, 1/2)
- HLA-DRB1 (major histocompatibility complex, class II, DR beta 1): Systemic lupus erythematosus (ORPHA:536, frequent)
- PRKCD (protein kinase C delta): autoimmune lymphoproliferative syndrome, type III caused by mutation in PRKCD (OMIM:615559, 2/3)
- STAT4 (signal transducer and activator of transcription 4): Pediatric systemic lupus erythematosus (ORPHA:93552, very frequent); Systemic lupus erythematosus (ORPHA:536, frequent)
- IGHG1 (immunoglobulin heavy constant gamma 1 (G1m marker)): Systemic lupus erythematosus (ORPHA:536, frequent)
- SPINK5 (serine peptidase inhibitor Kazal type 5): Netherton syndrome (OMIM:256500, 1/1)
- LMNB2 (lamin B2): Acquired partial lipodystrophy (ORPHA:79087, frequent); lipodystrophy, partial, acquired, susceptibility to (OMIM:608709)
- TREX1 (three prime repair exonuclease 1): Systemic lupus erythematosus (ORPHA:536, frequent)
- UBE2L3 (ubiquitin conjugating enzyme E2 L3): Systemic lupus erythematosus (ORPHA:536, frequent)
- PLCG1 (phospholipase C gamma 1): immune dysregulation, autoimmunity, and autoinflammation (OMIM:620514, 1/1)
- IL10 (interleukin 10): Systemic lupus erythematosus (ORPHA:536, frequent)
- JAZF1 (JAZF zinc finger 1): Systemic lupus erythematosus (ORPHA:536, frequent)
- CFHR1 (complement factor H related 1): hemolytic uremic syndrome, atypical, susceptibility to, 1 (OMIM:235400)
- BLK (BLK proto-oncogene, Src family tyrosine kinase): Systemic lupus erythematosus (ORPHA:536, frequent)
- TNFSF4 (TNF superfamily member 4): Systemic lupus erythematosus (ORPHA:536, frequent)
- C3 (complement C3): complement component 3 deficiency (OMIM:613779, 2/2); atypical hemolytic-uremic syndrome with C3 anomaly (OMIM:612925, 14/14)
